Factor: GLIS1 (GLIS family zinc finger 1)
Species: Homo sapiens
Database: ChIP-Atlas target genes
Method: ChIP-seq peaks within 5 kb of the transcription start site, averaged over public experiments; at most 1,000 genes are listed

Genes ranked by mean peak score (999):
HGC6.3, EVL, ECM1, SEMA6D, ZNF529, ZNF382, B3GALT4, GNAL, MB, ASB1, TRIP6, CDC42EP4, TAGLN2, SERPINF1, HRAS, SEMA4B, ZNF576, IRGQ, ASIP, UNK, H3-3B, NUP153, DUSP5, ODAD2, WLS,
LPAR5, CFAP46, ZFP37, NDST1, EVPL, SYNC, LINGO3, NKD1, CFC1B, HNRNPL, CFC1, SOX18, ACP4, DYRK1B, IQGAP2, NAA16, MTRF1, SPHK2, RPL18, SACK1E, RTP5, SLC39A14, ANK1, G0S2, FAM117B,
CAMKK1, BRWD1, SBF1, SSUH2, TMEM132B, MTF2, RGL1, ARPC5, MED15, SEMA5B, COLEC12, PIK3R3, CDK14, FABP6, NRARP, SHKBP1, DRC8, PSMB11, GFRA3, ARMC7, NFYC, PHLDB3, IQSEC2, SATB2, ZFAND2A,
CABP1, PIP5KL1, IRAK1BP1, NPBWR2, RIN3, STK32A, PLEKHM2, MRPL4, MYLK2, GGT1, LAMB1, SPATA25, NEURL2, CTSA, EML2, PPIC, CDKN1B, EMC3, TMEM9, TOB2, TULP3, MXRA7, ACIN1, SYCN, B9D1,
COMMD7, SMARCE1, SLC35E2B, HSP90B1, LCORL, NOP53, CABP7, SLC46A1, PDE4A, PADI2, TCTN1, ERCC1, MAP3K10, TUBB4A, C15orf61, TIPIN, RPH3AL, ZBTB42, VGLL4, TNFAIP2, C20orf204, C10orf71, ZBED1, DHRSX, STAT3,
ABRAXAS2, PWWP2B, NDFIP2, BCL2L1, CAMTA2, CDH24, ACTN4, FBXO7, TMEM184B, IRF9, ZSWIM7, TTC19, TMEM278, ANKRD65, ZNF653, ADRA2C, OPRD1, DUSP1, ZNF284, GMEB2, BDKRB2, ABR, HLCS, EPHA2, RPL28,
MYBPH, UBFD1, EARS2, EMILIN2, WNT9B, RABL6, MYCL, UQCRH, LRRC41, DUSP14, TMEM59, ZNF233, PTCH2, ATN1, NUDT18, SEC14L1, CCDC24, DLX4, CHD4, MTA1, METTL26, NAPA, ELP3, TSPAN14, LSP1,
CUX1, GPSM3, LZTS3, LRFN1, ITGA3, SEMA7A, RFC3, TPTEP2-CSNK1E, HID1, CST2, HGS, ARL16, TP53INP2, ERFL, FHIP2B, ENTPD8, SMC3, FLOT2, SFRP5, KRT80, LRRC8E, GALNT15, NFKBIA, B3GALT5, RPAP3,
KLHL11, TGIF2-RAB5IF, TGIF2, GSTT2B, GSTT2, DDTL, DDT, TTYH3, CD63, ACAD9, FAM89A, CARNS1, SPRTN, PAFAH1B1, EXOC8, CAMK2N2, MARCHF9, CDK4, TGIF1, DBNDD1, ARL6IP4, ASF1B, CIMAP1C, IMPDH1, PPIF,
DLX1, SEPTIN9, NUCKS1, UQCRQ, MTUS1, GDF9, NDRG4, RHBDF1, STARD9, CELF5, SDHAF1, MEGF8, PCDH1, QPCT, BCL2L12, PANK2, SH2B2, KMT5C, HOXC4, TMEM40, USP32, OGFRL1, CAPNS1, DUSP8, MYO18A,
SAMD10, FAM221A, FXYD7, ADIPOR1, SMIM2, CCDC169-SOHLH2, CCDC169, EGR3, FBLIM1, WASF2, MDM4, NTNG2, NIPA2, SH3GLB2, SMAD7, ESCO1, SCAMP1, PTP4A2, BHLHE40, GEMIN8, P2RX6, MFAP4, BEST4, SHTN1, MPHOSPH6,
CLIC4, SIRT2, NFKBIB, PGRMC1, CSRNP1, RER1, MORN1, R3HDM4, NFE2L1, CASP7, PRAM1, DENND4B, CD59, NRTN, SPSB3, CMIP, KRTDAP, NCCRP1, BARHL1, LONRF1, EFHD2, HILPDA, KMT2B, DDI2, MAD2L1BP,
GTPBP2, GTPBP6, FAM76A, SCNN1A, LTBR, HDAC1, SCRN2, RNF34, GRAMD1A, DYM, SOBP, PITPNM2, NSG1, MAFG, NAGK, PARP8, KCNMA1, CNN2, PDE8A, PNMA8B, LCN12, FBXW5, C8G, RAD51D, FNDC8,
DYNLT4, KCNQ5, GBA1, BTBD19, GRIN3B, TAFA3, PPM1J, CDK17, PINK1, PYCR2, SERPINB8, DENND5A, FGFR2, VEZF1, PRR15L, PAQR7, ACAA2, HES1, HLF, GGT7, ACSS2, ISYNA1, LIMCH1, STRA6, DDX19A,
CDC42BPG, BIRC7, GSG1L, SH2B3, B3GALNT2, SPECC1L, ETS2, MBD1, LYPD5, SGPL1, SOWAHD, UQCR11, CA11, ZNF780B, LRRC52, SLC4A3, MIR1-1HG, CST1, B4GALT3, PDIA5, MVD, CDR2L, MIDEAS, CDH22, TNRC18,
CCSAP, ISOC2, CLSTN1, USP30, NXPH1, P3H1, ZNF516, PWP2, LOC102724159, USP9X, NTMT1, SAA4, SULT2B1, CTDP1, XRCC2, PTPN3, MDM2, CABLES2, WIZ, EPN2, MTRR, FASTKD3, C14orf180, NTN4, HROB,
CSGALNACT1, NNMT, GFI1, MTMR4, AHDC1, PTMS, TMEM239, NPM1, C20orf141, CBX8, HSPA5, PRPS2, TPGS2, TMEM238, KSR1, RUNX1, ARPC1B, GSPT1, CCDC33, TBC1D8B, KAT2B, SETD1B, RPL23A, RAB34, EBAG9,
CYP24A1, SPTBN4, TRIM2, TMEM101, PIK3R1, STX10, IER2, ST6GALNAC1, TMEM190, ORMDL3, IL11, TPM1, BLCAP, PALLD, CCDC38, AMDHD1, TECPR1, PGPEP1, UHRF1, SLCO4A1, LENG9, SRP54, TBC1D13, PROSER3, HSPB6,
INS, ABHD12, GINS4, ANP32A, PCNX2, RINT1, YRDC, C1orf122, JOSD1, GTPBP1, CASKIN1, TUBGCP3, SLC16A3, KDELR1, GRIN2D, LRRC42, IFT25, SVOP, USP20, C9orf78, ADORA2A, TOLLIP, RPAIN, NUP88, ARMH3,
FOXD2, FGFR4, APOBEC3D, PDP2, RRBP1, GPX4, PAPOLA, MXI1, SYBU, CELSR1, RIPK4, HSBP1L1, PFKP, BACE1, TCF3, ABTB1, ABHD2, TRIAP1, TGFBR3L, SNAPC2, MRO, MZF1, LCOR, ARID5B, NFATC2IP,
ATP8B2, SMIM33, HMCES, RELL1, CCNI, SET, RAC2, NFILZ, VAT1, RND2, FLRT1, MYO1G, SERF2, RASGRP2, FICD, ELL3, CST5, SLC41A1, ACVR1B, DHX34, ANTXRL, UTP11, MTFP1, FHL3, TSC2,
NTHL1, NIPAL4, RCOR1, SMIM10, ZNF593, C1orf232, SIX4, KRABD3, CTH, TNNI3, CASC3, PEX39, PTCH1, ODC1, NTN3, PLK3, ZNF536, SHBG, SAT2, NASP, NAGLU, RANGAP1, ZBTB46, YTHDF2, NFKB2,
ARHGAP19, TEDDM1, STK11, ZNF324B, CR2, RUSC1, TPPP, SMIM3, SPOP, TTC17, APOBEC3F, HOXC13, ST6GALNAC2, PIKFYVE, APOA1, PPARGC1B, TSKU, TMEM201, LSM14B, ACTR1B, SCRT2, CLEC2L, HOXC6, PPP1R14B, LOC114841035,
FKBP2, CABLES1, PAMR1, CBR3, SSC5D, NAT14, ATG5, SPAG4, RTL5, HBM, HBA2, FBN2, FBXO4, SLC35E4, TBC1D24, KLK10, CENPM, TPBGL, PHACTR4, SNAP29, PI4KA, C3orf52, APOBEC3C, CSTB, NAA40,
CNR1, TAF9, RAD17, AK6, FAM187A, EFTUD2, DNAAF19, TMEM123, DCP1B, RNPEPL1, DLGAP4, CERS2, SERTAD3, UBE2L3, RIMBP3C, RIMBP3B, SNAI3, PSMG1, WNT16, MEI1, TEX15, KANK2, GRB7, ZNF77, HES4,
RGS19, OPRL1, LKAAEAR1, FIGNL1, NFATC1, ARID3B, ATP2A1, ANKH, NECAB3, NDUFB3, HYCC2, PKN3, TBC1D22A, SPEF2, SH3BP5, ITFG2, TMEM263, PLAU, M6PR, KLRG1, FBRSL1, CPN2, INHBB, NAA38, LRP6,
KCNA1, CHD3, ARHGAP23, GTF3C4, DDX31, MCPH1, HPSE, GPRC5C, ZCWPW1, MEPCE, COL7A1, OSBPL9, CLDN7, ATP23, RPRM, IQSEC1, UNC45A, HDDC3, DDX3X, PIM3, GSTO1, POLR2J3, VIRMA, SP7, MRPL55,
MPDU1, LOC100996842, CD68, PGM2, SNAPC5, FRMD1, ARHGEF12, VASP, COQ8A, CPD, APOBEC3B, NR4A1, MPZL1, CXXC5, UBTD1, MMS19, C15orf62, CPSF4L, ZNF655, MRPS2, GPR146, PIERCE1, ANXA6, TOE1, MUTYH,
BRD1, MARCHF8, TXNDC17, PLEKHG1, KIAA0753, ACACA, TMEM91, RESF1, LRRC14B, RHBDF2, PCBD1, KIRREL1, TSLIG3C, SLC1A5, ZNF780A, KIAA0930, EVA1B, ULK1, TET3, MAPK1IP1L, KCNK5, UCKL1, SECISBP2L, CILP, THAP1,
RNF223, COPS7A, SSTR5, PLD3, CFLAR, SLC66A3, THYN1, BLVRB, ACAD8, DUSP6, DIP2C-AS1, NMRK2, MX2, XPC, LSM3, DNAI3, DDX41, TFRC, ZNF740, CSAD, CACNG8, HBP1, ZNF853, TSC1, SLC29A1,
GFI1B, WDR90, SHPK, MIA3, CTNS, TFEB, TOMM34, MED14, ID3, WDR87, SLC25A22, SIPA1L3, KCTD15, CRIP2, YARS1, S100PBP, REPIN1, PRRT1B, FOXF2, BAIAP2, GEMIN4, ADCYAP1, PAPLN, EPB41L1, AKTIP,
CFP, STX1A, SMAD3, LMCD1, RBFOX2, PAK4, IFNGR2, ELOVL1, SUPT5H, SQSTM1, ESPL1, EEA1, QTGAL, RPL18A, WDHD1, SOCS4, PDE6G, CTCFL, ZNF649, MTG1, HAPLN3, PLAAT3, LTBP4, VAMP2, PSMC4,
CRK, ACTN1, ZNF607, AHNAK2, PTPRG, PLEKHG5, HYCC1, ANO9, PHLDA3, PLEC, LRRC49, LARP6, ZNF644, ING5, C1QTNF12, ATP13A2, ETHE1, DISC1, CXADR, RRAS2, ZNF829, ZNF568, SH3PXD2A, PATZ1, SDC3,
FAAP20, ATP1B2, IL6R, PTGER2, TBPL1, SYNDIG1, RHOB, BCL3, ARC, UBE2C, SEPTIN8, ADAMTS10, TLX3, ST3GAL2, BICC1, ADAP1, LRP5L, ETV4, FCGR2A, TRMT1, NACC1, ERGIC3, LRMDA, TIPE1, SEMA6A,
PSD3, THAP5, PARP9, DTX3L, DNAJB9, UBALD1, SESN2, IGF2, PTHLH, SPRED3, GGN, CRYBG2, ADAMTS8, TXNDC12, CAMTA1, BTF3L4, MARK1, MAB21L4, HBZ, CCNG1, ANKRD52, NUP62, IL4I1, BCAR1, ATF5,
RHOF, PHLDA2, EIF4EBP1, COLQ, CLSTN2, SLC43A2, RASD2, SLC35B2, RIMBP3, CTSB, CCDC97, PEX5, POLR3D, GPRC5A, SMOC1, TOP1MT, BICD1, SPAAR, HRCT1, ACSF2, CSMD2, C1orf94, PCBP3, FSD2, BICRA,
FRAT2, CAMK2A, FOXP4, RGMB, ATAD1, SYT6, HNRNPA0, COL13A1, ZFP14, NUDT14, MAN2A2, FSTL1, AKT2, ZSWIM4, OCLN, EIF4A1, MAPRE1, PIN1, ADGRL1, NHSL3, GPSM2, DPF1, NKIRAS2, ERLEC1, DNAJC7,
ASB3, ORC2, TCAP, PNMT, PABPC1, SETD1A, OLFM2, LIMD2, ALDH3A2, ADGRA1, SDHD, NGLY1, PINX1, HOXA11, WDFY2, ALPP, MMP15, SYT2, PATJ, FGFR3, ACOT7, PIAS1, NEUROG2, SLC35F4, LMLN,
DRC9, HIC2, SPART, MROH6, LRRC8C, CLCC1, DNASE2, SETD5, GCHFR, FGF19, SIGIRR, LY6E, DMKN, TRIM16L, PIGM, LNPEP, LYPD6, THEM4, NEDD4L, STT3A, TRMT61A, CKB, CDC5L, CCDC93, ZNF446,
TSNAX, NTNG1, LDB3, FBXO22, KRT18, SCRT1, CAV1, ZNF155, TBC1D2B, NUP85, ATP4B, WDR86, NBEA, MANSC4, KLHL42, HERPUD1, TLCD3A, MBD6, DDIT3, PAWR, ELP5, CTDNEP1, PTPN9, KCNH1
